Organism: Sus scrofa
Source: Gene Ontology annotations
Aspect: biological process
Evidence codes: IEA electronic annotation

Genes annotated directly (1):
- PON1 (paraoxonase 1): involved in, IEA

Further genes annotated to more specific terms (130):
A0A287AV28, ABCD1, ABHD12, ABHD12B, ABHD16A, ABHD16B, ABHD6, ACAT1, ADA, ADPGK, ALDOA, ALDOB, ALDOC, ANGPTL3, ASAH1, BPGM, CDA, CNP, DCTPP1, DERA, DNPH1, DPYD, DPYS, DUT, ENO1,
ENO2, ENO3, ENO4, ENPP2, ENTPD1, ENTPD2, ENTPD3, ENTPD4, ENTPD6, ENTPD7, ENTPD8, F1RUK3, FITM2, GAPDH, GAPDHS, GDA, GDPD1, GDPD3, GPCPD1, GPD1, GPD1L, GPI, HDDC2, HINT1, HK1,
HK2, HK3, HKDC1, HPRT1, ITPA, MLYCD, MMUT, NME1, NNMT, NT5C, NT5C1A, NT5C1B, NT5C2, NT5DC4, NT5E, NT5M, NUDT12, NUDT15, NUDT17, NUDT18, NUDT19, NUDT4, NUDT7, NUDT8, PARP14,
PDE2A, PDE4A, PDE4B, PDE4C, PDE4D, PDE8A, PDE8B, PDE9A, PDXP, PFKFB2, PFKL, PFKM, PFKP, PGAM1, PGAM2, PGK1, PGK2, PKLR, PKM, PLA2G10, PLA2G15, PLA2G4A, PLA2G4B, PLA2G4D, PLA2G4E,
PLA2G4F, PLA2G5, PLA2G6, PLCG1, PLCG2, PLD1, PLD2, PLPP1, PLPP6, PNLIPRP2, PNPLA7, PNPLA8, PRDX6, SAMHD1, SARM1, SMPD1, SMPD2, SMPD3, SMPD5, SMPDL3A, SMPDL3B, SYNJ1, TPI1, UCP2, UPP1,
UPP2, URAD, VCP, VNN1, XDH

GO term: organophosphate catabolic process
The chemical reactions and pathways resulting in the breakdown of organophosphates, any phosphate-containing organic compound.
Identifier: GO:0046434
Synonyms: organophosphate breakdown; organophosphate catabolism; organophosphate degradation
Parent terms: is a catabolic process; is a organophosphate metabolic process
Child terms with annotated genes: phospholipid catabolic process (37); pyridoxal 5'-phosphate catabolic process (1); glycerol-3-phosphate catabolic process (3); deoxyribose phosphate catabolic process (18); inositol phosphate catabolic process (2); nucleoside phosphate catabolic process (88)
